CellMarker Gene-Cell Type Associations
Organism: Homo sapiens
Source: Harmonizome
Cell type markers across various tissues from human and mouse scRNA-seq

BATF, FOXP3, ID3 (Double-positive Treg cell_Liver_Human; Double-positive Treg cell cell from Liver tissue from Human (CellMarker))
CCNA2, MCM5, PCNA, TOP2A (Transit-amplifying cell_Colon_Human; Transit-amplifying cell cell from Colon tissue from Human (CL_0009010) (CellMarker))
PTPRC (Immune cell_Colon_Human; Immune cell cell from Colon tissue from Human (CL_0000738) (CellMarker))
C1QA, COLEC12, F13A1, FOLR2, LYVE1 (Tissue resident memory T(TRM) cell_Colon_Human; Tissue resident memory T(TRM) cell cell from Colon tissue from Human (CellMarker))
CHGA, CHGB, CPE, NEUROD1, PYY (Enteroendocrine cell_Colon_Human; Enteroendocrine cell cell from Colon tissue from Human (CL_0000164) (CellMarker))
MZB1 (Plasma cell_Colon_Human; Plasma cell cell from Colon tissue from Human (CL_0000786) (CellMarker))
SBSN (Tumor endothelial cell_Colon_Human; Tumor endothelial cell cell from Colon tissue from Human (CL_0000115) (CellMarker))
ATP1B3 (Cancer cell_Colon_Human; Cancer cell cell from Colon tissue from Human (CL_0001064) (CellMarker))
FCER1A, KIT, TPSAB1 (Mast cell_Colon_Human; Mast cell cell from Colon tissue from Human (CL_0000097) (CellMarker))
PTGDR2 (T helper 2(Th2) cell_Colon_Human; T helper 2(Th2) cell cell from Colon tissue from Human (CL_0000546) (CellMarker))
CCR6 (CD4+ T cell_Colon_Human; CD4+ T cell cell from Colon tissue from Human (CL_0000624) (CellMarker))
CD8A (CD8+ T cell_Colon_Human; CD8+ T cell cell from Colon tissue from Human (CL_0000625) (CellMarker))
DCLK1 (Intestinal stem cell_Colon_Human; Intestinal stem cell cell from Colon tissue from Human (CL_0000034) (CellMarker))
DEFA5 (Paneth cell_Colon_Human; Paneth cell cell from Colon tissue from Human (CL_0000510) (CellMarker))
CXCR5 (T follicular helper(Tfh) cell_Colon_Human; T follicular helper(Tfh) cell cell from Colon tissue from Human (CL_0002038) (CellMarker))
FOXP3, IL2RA (Regulatory T(Treg) cell_Lymphoid tissue_Mouse; Regulatory T(Treg) cell cell from Lymphoid tissue tissue from Mouse (CL_0000815) (CellMarker))
CCR4, CCR6, CD4, FOXP3, IL2RA (Regulatory T (Treg) cell_Bone marrow_Human; Regulatory T (Treg) cell cell from Bone marrow tissue from Human (CL_0000815) (CellMarker))
CD4, IL2RA, IL7R (Naive regulatory T (Treg) cell_Peripheral blood_Human; Naive regulatory T (Treg) cell cell from Peripheral blood tissue from Human (CL_0002677) (CellMarker))
CHI3L2 (Eomesodermin homolog(EOMES)+ regulatory T cell type 1_Lung_Human; Eomesodermin homolog(EOMES)+ regulatory T cell type 1 cell from Lung tissue from Human (CellMarker))
CR2, FCER2, PTPRC (T2-MZP Regulatory B cell_Skin_Human; T2-MZP Regulatory B cell cell from Skin tissue from Human (CellMarker))
FOXP3 (Regulatory T(Treg) cell_Nasopharynx_Human; Regulatory T(Treg) cell cell from Nasopharynx tissue from Human (CL_0000815) (CellMarker))
ICOS, MAF, NELL1 (Activated regulatory T cell_Spleen_Mouse; Activated regulatory T cell cell from Spleen tissue from Mouse (CellMarker))
CD4, FOXP3, IL2RA (Memory regulatory T cell_Bone marrow_Human; Memory regulatory T cell cell from Bone marrow tissue from Human (CL_0002678) (CellMarker))
BSG, CD19, CD38 (GrB+ Regulatory B cell_Uterus_Human; GrB+ Regulatory B cell cell from Uterus tissue from Human (CellMarker))
CD44, ICOS (Effector regulatory T(eTreg) cell_Undefined_Human; Effector regulatory T(eTreg) cell cell from Undefined tissue from Human (CellMarker))
GATA3 (Regulatory T(Treg) cell_Polyp_Human; Regulatory T(Treg) cell cell from Polyp tissue from Human (CL_0000815) (CellMarker))
CD3E, IL2RA (CD4+CD25+ regulatory T cell_Spleen_Mouse; CD4+CD25+ regulatory T cell cell from Spleen tissue from Mouse (CL_0000792) (CellMarker))
GNLY, GZMA, GZMH, PRF1, SNAI1 (Effector regulatory T(eTreg) cell_Blood_Human; Effector regulatory T(eTreg) cell cell from Blood tissue from Human (CellMarker))
CD40LG, FOXP3, IL10, TNFRSF9 (Ovalbumin-specific regulatory T cell_Peripheral blood_Human; Ovalbumin-specific regulatory T cell cell from Peripheral blood tissue from Human (CellMarker))
CD4, IL2RA, IL7R (Regulatory T (Treg) cell_Pancreas_Human; Regulatory T (Treg) cell cell from Pancreas tissue from Human (CellMarker))
